# KEGG_LONG_TERM_POTENTIATION

Organism: Homo sapiens
Source: MSigDB 2026.2.Hs, KEGG legacy pathways

Long-term potentiation. Hippocampal long-term potentiation (LTP), a long-lasting increase in synaptic efficacy, is the molecular basis for learning and memory. Tetanic stimulation of afferents in the CA1 region of the hippocampus induces glutamate release and activation of glutamate receptors in dendritic spines. A large increase in i resulting from influx through NMDA receptors leads to constitutive activation of CaM kinase II (CaM KII). Constitutively active CaM kinase II phosphorylates AMPA receptors, resulting in potentiation of the ionic conductance of AMPA receptors. Early-phase LTP (E-LTP) expression is due, in part, to this phosphorylation of the AMPA receptor. It is hypothesized that postsynaptic Ca2+ increases generated through NMDA receptors activate several signal transduction pathways including the Erk/MAP kinase and cAMP regulatory pathways. The convergence of these pathways at the level of the CREB/CRE transcriptional pathway may increase expression of a family of genes required for late-phase LTP (L-LTP).

Members (70):
ADCY1, ADCY8, ARAF, ATF4, BRAF, CACNA1C, CALM1, CALM2, CALM3, CALML3, CALML5, CALML6, CAMK2A, CAMK2B, CAMK2D, CAMK2G, CAMK4, CHP1, CHP2, CREBBP, EP300, GNAQ, GRIA1, GRIA2, GRIN1,
GRIN2A, GRIN2B, GRIN2C, GRIN2D, GRM1, GRM5, HRAS, ITPR1, ITPR2, ITPR3, KRAS, MAP2K1, MAP2K2, MAPK1, MAPK3, NRAS, PLCB1, PLCB2, PLCB3, PLCB4, PPP1CA, PPP1CB, PPP1CC, PPP1R12A, PPP1R1A,
PPP3CA, PPP3CB, PPP3CC, PPP3R1, PPP3R2, PRKACA, PRKACB, PRKACG, PRKCA, PRKCB, PRKCG, PRKX, RAF1, RAP1A, RAP1B, RAPGEF3, RPS6KA1, RPS6KA2, RPS6KA3, RPS6KA6

Exact source: hsa04720
